microRNA set: GO0060158 phospholipase c activating dopamine receptor signaling pathway
Species: Homo sapiens
Database: miEAA, miRWalk GO mature

microRNAs (8):
- hsa-let-7b-5p
- hsa-miR-128-3p
- hsa-miR-142-3p
- hsa-miR-21-5p
- hsa-miR-335-5p
- hsa-miR-423-5p
- hsa-miR-504-5p
- hsa-miR-877-3p
